# abnormal stationary movement

Organism: Mus musculus (genes given as human orthologs)
Source: Harmonizome dataset MPO Gene-Phenotype Associations
Set type: phenotype
Association: gene-phenotype associations from phenotyping studies of knockout mice
Measurement: association by various assays depending on phenotype

altered ability or inability to change body posture or shift a body part (Mammalian Phenotype Ontology, MP_0001388)

Genes (151):
SCYL1, GLI2, ATG4B, PSAP, IREB2, BMAL1, CDH8, ELMOD1, HOXD10, PRDX6, MYO6, SFRP2, UCHL1, FAM151B, LRP6, DAB1, HTRA2, FOXP3, SPR, CELSR1, NDUFS4, PURA, YIPF1, QKI, NOXO1,
COL2A1, LMX1A, KLF14, MIR96, BLOC1S4, ESPN, NEUROD1, SRRM4, OTOP1, TTLL1, ADCY5, MAOA, SPTBN4, GFI1, IL6, DRD2, POU4F1, SOX2, POU4F2, LTN1, FEZF2, OTC, BAHCC1, POU3F4, CTNNA2,
CLK1, TTPA, SNRPN, ZEB1, BDNF, SLC6A9, ATP2A2, SYNGAP1, WHRN, NOX3, PARK7, GRXCR1, HTT, AFF1, CLIC5, EFNB2, EYA1, PEX13, OTX1, BCAT2, ATF2, TMC1, LHFPL5, UBE3A, PEX2,
PRSS50, CTSD, TBX1, VANGL2, S1PR2, CYP19A1, LOC102723475, CYBA, CACNG2, CHD7, SCN8A, MRO, MAPKBP1, SLC12A2, SELE, SIX1, FGF3, CDH23, HEXB, SCN10A, CLRN1, MYO15A, FOXI1, OPN4, DNASE1L2,
CPLX2, SLC26A4, TH, ATP2B2, USH1C, PCCA, LRTOMT, SELP, USH1G, PCDH15, MYO7A, AP3D1, CACNB4, FOXP2, NDFIP2, NTAN1, DRD3, GRID2, POU4F3, LRIG3, MARCHF9, CLSTN1, PRKN, MAFB, KCNQ1,
SLC1A7, CLCN1, MCOLN3, PHEX, TBX10, FIGN, EPHB2, CACNA2D2, UNC5C, JAG1, CARS2, HMX2, OTOG, UGT8, BLOC1S5, LMNA, AP3B1, SCX, B4GALNT3, BLOC1S6, SLC18A2, ATP6V0A4, UNC79, TMIE, THBS2,
SCN1A

Link: http://www.informatics.jax.org/searches/Phat.cgi?id=MP:0001388
